microRNA set: GO0061314 notch signaling involved in heart development
Species: Homo sapiens
Database: miEAA, miRWalk GO mature

microRNAs (43):
- hsa-miR-30a-5p
- hsa-let-7c-5p
- hsa-miR-17-5p
- hsa-miR-744-5p
- hsa-miR-326
- hsa-miR-153-3p
- hsa-miR-183-5p
- hsa-miR-128-3p
- hsa-miR-106a-5p
- hsa-miR-30b-5p
- hsa-miR-34b-3p
- hsa-miR-98-5p
- hsa-let-7b-5p
- hsa-miR-130b-5p
- hsa-miR-335-5p
- hsa-miR-34a-5p
- hsa-miR-124-3p
- hsa-miR-10b-5p
- hsa-miR-148b-3p
- hsa-miR-375-3p
- hsa-miR-24-3p
- hsa-miR-196a-5p
- hsa-miR-26b-5p
- hsa-miR-200c-3p
- hsa-miR-18a-5p
- hsa-miR-16-5p
- hsa-miR-524-5p
- hsa-miR-181a-5p
- hsa-miR-34c-5p
- hsa-miR-25-3p
- hsa-miR-181c-5p
- hsa-miR-92a-3p
- hsa-miR-107
- hsa-miR-1-3p
- hsa-miR-23b-3p
- hsa-miR-204-5p
- hsa-miR-144-3p
- hsa-miR-155-5p
- hsa-miR-129-5p
- hsa-miR-27b-3p
- hsa-miR-141-3p
- hsa-miR-449a
- hsa-miR-21-5p
